# Transmembrane transport: aquaporin

Organism: Caenorhabditis elegans
Source: WormCat

Genes (12):
aqp-11 aqp-3 aqp-9 aqp-12 aqp-10 aqp-6 aqp-4 aqp-1 aqp-5 aqp-7 aqp-2 aqp-8
